Organism: Homo sapiens
Source: miEAA, miRTarBase mature

microRNAs (87):
hsa-miR-7847-3p, hsa-miR-6870-3p, hsa-miR-5690, hsa-miR-6894-5p, hsa-miR-6880-5p, hsa-miR-3116, hsa-miR-7162-3p, hsa-miR-766-5p, hsa-miR-1827, hsa-miR-26b-5p, hsa-miR-6894-3p, hsa-miR-922, hsa-miR-6884-5p, hsa-miR-6514-3p, hsa-miR-6829-3p, hsa-miR-6131, hsa-miR-3929, hsa-miR-5196-3p, hsa-miR-4291, hsa-miR-320e, hsa-miR-765, hsa-miR-4423-5p, hsa-miR-370-3p, hsa-miR-3160-3p, hsa-miR-7160-5p,
hsa-miR-761, hsa-miR-4774-3p, hsa-miR-3619-5p, hsa-miR-302a-5p, hsa-miR-4768-3p, hsa-miR-550a-3p, hsa-miR-6893-5p, hsa-miR-1251-3p, hsa-miR-377-5p, hsa-miR-361-3p, hsa-miR-769-5p, hsa-miR-214-3p, hsa-miR-6077, hsa-miR-7112-3p, hsa-miR-6778-3p, hsa-miR-940, hsa-miR-4302, hsa-miR-6086, hsa-miR-200c-5p, hsa-miR-485-5p, hsa-miR-6746-5p, hsa-miR-6808-5p, hsa-miR-4711-3p, hsa-miR-4276, hsa-miR-1910-3p,
hsa-miR-382-3p, hsa-miR-665, hsa-miR-2467-3p, hsa-miR-378a-3p, hsa-miR-7154-3p, hsa-miR-6516-5p, hsa-miR-4257, hsa-miR-98-5p, hsa-miR-4533, hsa-miR-3665, hsa-miR-558, hsa-miR-6791-3p, hsa-miR-455-3p, hsa-miR-6733-3p, hsa-miR-136-3p, hsa-miR-4649-3p, hsa-miR-4722-5p, hsa-miR-6807-5p, hsa-miR-6511a-5p, hsa-miR-6893-3p, hsa-miR-4478, hsa-miR-6501-5p, hsa-miR-4763-5p, hsa-miR-4793-5p, hsa-miR-4487,
hsa-miR-6836-3p, hsa-miR-744-3p, hsa-miR-3714, hsa-miR-3202, hsa-miR-483-5p, hsa-miR-31-3p, hsa-miR-6890-3p, hsa-miR-3152-5p, hsa-miR-4781-3p, hsa-miR-6499-3p, hsa-miR-605-3p, hsa-miR-3976

microRNA set: TRAF1
